Disease: Aortic Diseases
Species: Homo sapiens
Database: DisGeNET, curated associations
UMLS: C0003493
Class: Disease or Syndrome

Associated genes (6):
- MMP2 (matrix metallopeptidase 2): score 0.31; CTD; 1 papers
- CAT (catalase): score 0.30; CTD; 1 papers
- LAMC1 (laminin subunit gamma 1): score 0.30; CTD; 1 papers
- MMP9 (matrix metallopeptidase 9): score 0.30; CTD; 1 papers
- SOD1 (superoxide dismutase 1): score 0.30; CTD; 1 papers
- SOD2 (superoxide dismutase 2): score 0.30; CTD; 1 papers
